O-glycosylation of TSR domain-containing proteins
Homo sapiens, Harmonizome dataset Reactome Pathways 2014

Link: http://www.reactome.org/PathwayBrowser/#/R-HSA-5173214
Set type: pathway

Genes (39):
ADAMTSL2, THSD4, ADAMTSL1, THSD7B, ADAMTSL3, SPON2, ADAMTS18, SSPOP, ADAMTS2, SPON1, ADAMTS13, ADAMTS1, ADAMTS15, SBSPON, ADAMTS20, ADAMTS4, THBS2, ADAMTS9, SEMA5A, ADAMTS5, ADAMTSL5, CFP, ADAMTS17, ADAMTS16, ADAMTS7,
THSD7A, ADAMTS19, THSD1, ADAMTS10, SEMA5B, ADAMTS8, THBS1, ADAMTS14, POFUT2, ADAMTS3, ADAMTS12, B3GLCT, ADAMTSL4, ADAMTS6
